Gene set: PMC5314358 F8
Species: Homo sapiens
Database: Enrichr library PFOCR Pathways 2023
Study: PMC5314358
Set type: genes read from a pathway figure of a published paper
Resource: https://pfocr.wikipathways.org/

Genes (14):
- KLF4 (KLF transcription factor 4)
- ICAM1 (intercellular adhesion molecule 1)
- CCL2 (C-C motif chemokine ligand 2)
- SMAD2 (SMAD family member 2)
- SMAD6 (SMAD family member 6)
- SMAD7 (SMAD family member 7)
- KLF2 (KLF transcription factor 2)
- VCAM1 (vascular cell adhesion molecule 1)
- TGFB1 (transforming growth factor beta 1)
- CCL12
- SELE (selectin E)
- TAGLN (transgelin)
- TRAF6 (TNF receptor associated factor 6)
- CXCL8 (C-X-C motif chemokine ligand 8)
